Transcription factor: ZNF284 (zinc finger protein 284)
Species: Homo sapiens
Database: ChEA3 tissue library, other lower GI
Content: genes co-expressed with the factor in samples of this tissue

Co-expressed genes (300):
ZNF426 RNF170 PROX2 CATSPERT LDHAL6CP RP11-468O2.1 ZNF175 LL0XNC01-116E7.5 ST8SIA5 NEMP2 DDX59 PCDHB13 UEVLD CCP110 BP-21201H5.1 CEP135 RUMY2 C1GALT1C1L ZNF708 VPS50 AC013439.4 CNTF SLC9A4 CCDC18 SCML2P2
NPHP3 RP11-602M11.4 GLMN DCAF12L1 TYW5 RUFY2 FANCF FBXO45 MTCO3P43 RP11-64D22.1 MRPL42 NDUFA5P2 ZNF311 SOCS5P4 TCERG1 NKIRAS1 RP11-522B15.6 CACNB4 RBAK ZNF623 TTC19 ICE2 RP11-175P13.3 AACSP1 RP13-15M17.1
THOC2 GNL2P1 ACTR6 SMC5 SPATA6 PIGB AC124914.3 CATSPERE EFCAB7 SUZ12 KCNAB1 AC007386.3 PRPF38A ZNF195 ZNF506 ZNF37BP WDR5B ZNF626 SLC25A17 ETAA1 DTWD2 NAA30 TAS2R14 HSPE1P14 COMMD2
FZD3 AC073063.10 GPM6B ZKSCAN1 RBM41 PIGM DUS4L WDR35 AL354822.1 METTL4 HELQ ZNF10 RPS6KB1 C1D GSTCD IFT81 RUNX1T1 TRIM5 METTL14 QTMAN SLC16A7 CEP97 PATE2 RBBP6 FAM124B
AGGF1P2 AC139103.1 TAS2R20 MRE11 ZNF501 PNISR HMGB3P7 ARID4B GTF2H2 HOOK3 U2SURP GTPBP10 NAA16 EEF1AKMT2 ARL6 IFT80 NAF1 ZNF726 ZNF766 ECD BLZF1 RP11-111F5.6 CEP57L1 SPATA2P1 PAFAH1B2
ZNF737 FBXO5 CENPU SLC30A6 RP3-521E19.3 CTD-2124B8.2 ZNF680 DHX36 FAM76A AP005901.1 RRN3P1 RP11-358D17.1 SFPQ ZBTB26 PARP11 RP11-686D22.7 RP11-213G2.5 ZNF92 CLHC1 EIF4EP1 RP11-213G2.3 CTD-2587H24.1 ABRAXAS1 LRRC49 POLQ
DCAF16 VDAC2P1 DYNLT3P2 XIAP RAB33B BIVM AC008914.1 SMIM14 GPR27 ZNF841 MIER1 MAPK1IP1L RNF180 SUPV3L1 POLI TRIM23 SET PP2D1 MTERF3 RP5-864K19.6 ZFP2 ABCA11P LUC7L3 ZNF257 BRCC3
ZFP37 CTC-493P15.2 DGKE RP13-210D15.8 CTD-2623N2.3 AP000295.9 TAF1B HAT1 ZNF431 CTD-2561J22.2 GYPE NBN ZNF397 DTWD1 SREK1 AMMECR1 DYNC2LI1 THAP6 CTAGE12P CDC27 RAB41 RP11-526D8.11 ZNF670 GNRHR2 ZNF847P
PDE6C RP3-468K18.6 GEN1 ZNF37A ZNF107 ZNF253 ZNF285 TMEM267 ZNF30 ELOCP19 DNM1L NIPSNAP3B TRIM59 UBL5P2 AC007000.10 GPR180 CEP83 SYT15 FRG2KP FCF1 SLC25A30 AC069282.6 RBBP4 GOLGA8J PPWD1
AC026348.1 ZSCAN29 PTGR2 CBR4 CALM2P2 FRA10AC1 VN1R83P RFX3 ZNF799 ZNF595 RP4-800G7.3 UBTFL11 SETDB2 RP11-110I1.5 PHIP SEPTIN14 TIGD7 EIF3EP1 FBXO33 OR7E59P RGS17 INSL4 SLC39A10 FAM76B GMPS
ZNF572 ZNF100 ZNF443 TRIM60P18 ASB4 ARGLU1 GTF2E1 ZNF326 ADAT2 POGLUT1 SAXO6 DNAJC25-GNG10 ZNF117 RP11-586E1.1 GPALPP1 ERGIC2 DDX50P1 SRSF11 TBPL1 MDM4 BNIP3P17 ZNF654 AC011742.3 LDAH SAMD3
TTC14 JRKL ZNF709 OSTCP1 BBS10 ZNF14 ALG6 CHORDC1 AC008746.5 IQCB1 MAGOH2P ZFYVE16 TBC1D12 TRMT13 RP11-437B10.1 EPM2AIP1 SLC68A2P GPR85 SERP2 ZFP69 GTF2H2B GPRASP3 CARF RP11-724O16.1 UBN2
